Organism: Homo sapiens
Source: Alliance of Genome Resources disease annotations
Evidence codes: IAGP association of genotype and phenotype

Associated genes (1):
- HLA-A (major histocompatibility complex, class I, A): implicated, IAGP PMID:16078323

Further genes annotated to more specific terms (99):
- NAT2 (N-acetyltransferase 2)
- VEGFA (vascular endothelial growth factor A)
- COL3A1 (collagen type III alpha 1 chain)
- COL1A1 (collagen type I alpha 1 chain)
- GSTM1 (glutathione S-transferase mu 1)
- JAM3 (junctional adhesion molecule 3)
- ELN (elastin)
- ANXA5 (annexin A5)
- IL25 (interleukin 25)
- IL17A (interleukin 17A)
- JAK2 (Janus kinase 2)
- CENPC (centromere protein C)
- IL2 (interleukin 2)
- HMGB1 (high mobility group box 1)
- PF4 (platelet factor 4)
- CXCL5 (C-X-C motif chemokine ligand 5)
- FCGR2A (Fc gamma receptor IIa)
- CCR6 (C-C motif chemokine receptor 6)
- CSF1 (colony stimulating factor 1)
- CX3CR1 (C-X3-C motif chemokine receptor 1)
- C3 (complement C3)
- IGFBP3 (insulin like growth factor binding protein 3)
- PTPN22 (protein tyrosine phosphatase non-receptor type 22)
- AGER (advanced glycosylation end-product specific receptor)
- MMP3 (matrix metallopeptidase 3)
- PECAM1 (platelet and endothelial cell adhesion molecule 1)
- STAT4 (signal transducer and activator of transcription 4)
- F2 (coagulation factor II, thrombin)
- ICAM1 (intercellular adhesion molecule 1)
- CD86 (CD86 molecule)
- KDR (kinase insert domain receptor)
- TAP2 (transporter 2, ATP binding cassette subfamily B member)
- LTA (lymphotoxin alpha)
- TSLP (thymic stromal lymphopoietin)
- SLC11A1 (solute carrier family 11 member 1)
- MMP9 (matrix metallopeptidase 9)
- ADAMTS13 (ADAM metallopeptidase with thrombospondin type 1 motif 13)
- MUC1 (mucin 1, cell surface associated)
- CCL3 (C-C motif chemokine ligand 3)
- GPX3 (glutathione peroxidase 3)
- TLR2 (toll like receptor 2)
- CFB (complement factor B)
- IL27 (interleukin 27)
- ARPC2 (actin related protein 2/3 complex subunit 2)
- FOSL2 (FOS like 2, AP-1 transcription factor subunit)
- IL1R1 (interleukin 1 receptor type 1)
- PGF (placental growth factor)
- IL4 (interleukin 4)
- ESR1 (estrogen receptor 1)
- IL27RA (interleukin 27 receptor subunit alpha)
- IL17F (interleukin 17F)
- SERPINE1 (serpin family E member 1)
- TGFBR1 (transforming growth factor beta receptor 1)
- FLI1 (Fli-1 proto-oncogene, ETS transcription factor)
- ACE (angiotensin I converting enzyme)
- CX3CL1 (C-X3-C motif chemokine ligand 1)
- RBP4 (retinol binding protein 4)
- NGF (nerve growth factor)
- IL23R (interleukin 23 receptor)
- BANK1 (B cell scaffold protein with ankyrin repeats 1)
- TGFB1 (transforming growth factor beta 1)
- CLU (clusterin)
- TAP1 (transporter 1, ATP binding cassette subfamily B member)
- WRN (WRN RecQ like helicase)
- HLA-DQA1 (major histocompatibility complex, class II, DQ alpha 1)
- CCL20 (C-C motif chemokine ligand 20)
- EDN1 (endothelin 1)
- CXCL10 (C-X-C motif chemokine ligand 10)
- CP (ceruloplasmin)
- CTSS (cathepsin S)
- IRAK1 (interleukin 1 receptor associated kinase 1)
- F11R (F11 receptor)
- TOP2A (DNA topoisomerase II alpha)
- IL13 (interleukin 13)
- FBN1 (fibrillin 1)
- SERPINF2 (serpin family F member 2)
- CXCL9 (C-X-C motif chemokine ligand 9)
- HNRNPL (heterogeneous nuclear ribonucleoprotein L)
- HGF (hepatocyte growth factor)
- MMP1 (matrix metallopeptidase 1)
- FLT4 (fms related receptor tyrosine kinase 4)
- IL6 (interleukin 6)
- ADIPOQ (adiponectin, C1Q and collagen domain containing)
- VWF (von Willebrand factor)
- CXCR3 (C-X-C motif chemokine receptor 3)
- CCL2 (C-C motif chemokine ligand 2)
- IL10 (interleukin 10)
- IL1B (interleukin 1 beta)
- IFNG (interferon gamma)
- NOTCH4 (notch receptor 4)
- CAV1 (caveolin 1)
- SELENOP (selenoprotein P)
- CCL4 (C-C motif chemokine ligand 4)
- BDNF (brain derived neurotrophic factor)
- CHI3L1 (chitinase 3 like 1)
- CXCL16 (C-X-C motif chemokine ligand 16)
- CXCR6 (C-X-C motif chemokine receptor 6)
- PTGS2 (prostaglandin-endoperoxide synthase 2)
- AGT (angiotensinogen)

Disease: scleroderma
A rheumatic disease that involves the abnormal growth of connective tissue, which supports the skin and internal organs.
Identifier: DOID:419
Synonyms: dermatosclerosis
Parent terms: is a rheumatic disease; is a collagen disease
Child terms with annotated genes: systemic scleroderma (98); localized scleroderma (6)
